rRNA (cytosine-C5-)-methyltransferase activity
Drosophila melanogaster, Gene Ontology annotations

Catalysis of the transfer of a methyl group from S-adenosyl-L-methionine to cytosine to form 5-methylcytosine in small subunit ribosomal RNA.

Identifier: GO:0009383
Parent terms: is a C-methyltransferase activity; is a rRNA (cytosine) methyltransferase activity
Aspect: molecular function
Evidence codes: IBA biological aspect of ancestor; IMP mutant phenotype; ISS sequence or structural similarity; TAS traceable author statement

Genes annotated directly (5):
- CG8545 (uncharacterized protein): enables, IMP PMID:41188020; IBA
- Nsun5 (Nop2/Sun-like domain containing protein 5): enables, ISS; IBA
- CG11109 (uncharacterized protein): enables, IBA
- l(2)10685 (lethal (2) 10685): enables, TAS PMID:41188020; ISS
- Nsun2 (NOP2-Sun domain family, member 2): enables, IBA
